Organism: Mus musculus
Source: Gene Ontology annotations
Aspect: biological process
Evidence codes: IEA electronic annotation; IGI genetic interaction; IMP mutant phenotype; ISO sequence orthology

Genes annotated directly (3):
- Gja5 (gap junction protein, alpha 5): acts upstream of, IMP PMID:26786475 | acts upstream of or within, IMP PMID:10515563; IGI with Gja1 PMID:10969038; IMP PMID:9501070
- Gja1 (gap junction protein, alpha 1): acts upstream of or within, IGI with Gja5 PMID:10969038; IMP PMID:10969038; IMP PMID:9109444
- Smad7 (SMAD family member 7): involved in, IMP PMID:18952608

Genes annotated directly: involved in, IEA; ISO (4):
Scn5a, Scn3b, Gpd1l, Cav3

GO term: regulation of ventricular cardiac muscle cell membrane depolarization
Any process that modulates the establishment or extent of a membrane potential in the depolarizing direction away from the resting potential in a ventricular cardiomyocyte.
Identifier: GO:0060373
Synonyms: regulation of ventricular cardiomyocyte membrane depolarization
Parent terms: is a regulation of membrane depolarization
